Relations of Homo sapiens PRND in curated interaction databases, through Pathway Commons

PRND interacts with AGPAT5 (BioGRID) [PMID 33961781]; ATP12A (BioGRID) [PMID 33961781]; ATP1A3 (BioGRID) [PMID 33961781]; CALHM2 (BioGRID) [PMID 33961781]; RPSA (HPRD) [PMID 15246873]; RSPRY1 (BioGRID) [PMID 33961781]; TEX101 (IntAct/BioGRID) [PMID 30097533]; TREX1 (IntAct/BioGRID) [PMID 32296183].